cone-rod dystrophy 3
Mus musculus, Alliance of Genome Resources disease annotations

A cone-rod dystrophy that has material basis in homozygous or compound heterozygous mutation in the ABCA4 gene on chromosome 1p22.

Identifier: DOID:0111013
Synonyms: CORD3
Parent terms: is a cone-rod dystrophy
Evidence codes: IEA electronic annotation; TAS traceable author statement

Associated genes (1):
- Abca4 (ATP-binding cassette, sub-family A member 4): implicated, TAS (Abca4<tm1Ght>) PMID:18515570 | implicated via orthology, IEA based on ABCA4 (Hsa)
